transmembrane protein transporter activity
Xenopus laevis, Gene Ontology annotations

Enables the transfer of a protein from one side of a membrane to the other.

Identifier: GO:0008320
Synonyms: protein transmembrane transporter activity
Parent terms: is a macromolecule transmembrane transporter activity; is a protein transporter activity
Aspect: molecular function
Evidence codes: IEA electronic annotation

Genes annotated directly: enables, IEA (7):
sec61g.L, sec61g.S, timm22.S, timm23.L, tomm40.L, tomm40.S, tomm40l.S
